Organism: Homo sapiens
Source: Gene Ontology annotations
Aspect: molecular function
Evidence codes: EXP inferred from experiment; IEA electronic annotation; ISS sequence or structural similarity

Genes annotated directly (3):
- ACAA1: enables, IEA; ISS
- HADHB (hydroxyacyl-CoA dehydrogenase trifunctional multienzyme complex subunit beta): enables, EXP PMID:1550553; EXP PMID:7958339; EXP PMID:8135828; EXP PMID:8163672; 2 more
- SCP2 (sterol carrier protein 2): enables, IEA; ISS

GO term: acetyl-CoA C-myristoyltransferase activity
Catalysis of the reaction: myristoyl-CoA + acetyl-CoA = 3-oxopalmitoyl-CoA + CoA.
Identifier: GO:0050633
Parent terms: is a myristoyltransferase activity
